Relations of Homo sapiens PGBD3 in curated interaction databases, through Pathway Commons

PGBD3 interacts with CDK2AP1 (BioGRID) [PMID 26496610]; CSNK2B (BioGRID) [PMID 35271311]; HDAC1 (BioGRID) [PMID 26496610]; HOXA11 (IntAct/BioGRID) [PMID 21988832]; RBBP4 (BioGRID) [PMID 33961781].